# olfactory learning

Organism: Caenorhabditis elegans
Source: Gene Ontology annotations
Aspect: biological process
Evidence codes: IGI genetic interaction; IMP mutant phenotype

Any process in an organism in which a relatively long-lasting adaptive behavioral change occurs in response to (repeated) exposure to an olfactory cue.

Genes annotated directly (21):
- bbs-8 (Tetratricopeptide repeat protein 8): involved in, IMP PMID:17251413
- casy-1 (Calsyntenin C-terminal domain-containing protein;Secreted calsyntenin-1): involved in, IMP PMID:18381821
- daf-11 (Receptor-type guanylate cyclase daf-11;guanylate cyclase): involved in, IMP PMID:17251413
- daf-22 (Non-specific lipid-transfer protein-like 2): involved in, IMP PMID:20929849
- dcr-1 (Death-promoting deoxyribonuclease): involved in, IMP (has input butan-2-one) PMID:23993094
- egl-4 (cGMP-dependent protein kinase;cGMP-dependent protein kinase egl-4): involved in, IMP (has input benzaldehyde) PMID:26434723
- elpc-1 (Elongator complex protein 1): involved in, IMP PMID:19593383
- elpc-3 (Elongator complex protein 3): involved in, IMP PMID:19593383
- fbf-1 (Fem-3 mRNA-binding factor 1): involved in, IMP PMID:19146813; IGI with hpl-2 (has input butan-2-one) PMID:23993094; IMP (has input butan-2-one) PMID:23993094
- gpa-2 (Guanine nucleotide-binding protein alpha-2 subunit): involved in, IGI with odr-1 PMID:10774726
- hpl-2 (Chromobox protein homolog hpl-2): involved in, IGI with fbf-1 (has input butan-2-one) PMID:23993094; IMP (has input butan-2-one; occurs in AWC) PMID:23993094
- ins-6 (putative insulin-like peptide beta-type 5): involved in, IMP PMID:23395381
- ins-7 (Insulin-like peptide 7;putative insulin-like peptide beta-type 4): involved in, IGI with ins-6 PMID:23395381
- mut-7 (Exonuclease mut-7): involved in, IMP (has input butan-2-one; occurs in AWC) PMID:23993094
- nep-2 (Neprilysin-2): involved in, IMP PMID:20929849
- nrde-3 (Nuclear RNAi defective-3 protein): involved in, IMP (occurs in AWC) PMID:23993094
- odr-1 (guanylate cyclase): involved in, IGI with gpa-2 PMID:10774726; IMP PMID:10774726
- olrn-1 (G_PROTEIN_RECEP_F1_2 domain-containing protein): involved in, IMP PMID:17251413
- sra-11 (Serpentine receptor class alpha-11): involved in, IMP PMID:16051801
- tax-6 (Serine/threonine-protein phosphatase 2B catalytic subunit): involved in, IGI with osm-9 PMID:11879652; IMP PMID:11879652
- ttx-3 (LIM/homeobox protein ttx-3): involved in, IMP PMID:16051801

Shown not to apply (1):
- srbc-66 (Serpentine Receptor, class BC (Class B-like)): involved in, IMP PMID:20929849

Identifier: GO:0008355
Parent terms: is a associative learning; is a olfactory behavior
